Flat capital femoral epiphysis
Homo sapiens, DisGeNET, all sources

UMLS: C1842155
Class: Finding

Score 0.1 to 0.3 (11):
ACAN COL2A1 COL9A1 SLC26A2 KIF22 TONSL TRPS1 TBX4 UFSP2 GNPTG SLC39A13
